Phenotype: decreased 35S rRNA precursor level
Species: Schizosaccharomyces pombe
Database: PomBase single-locus phenotype annotations
Description: A cell phenotype observed in the vegetative growth phase of the life cycle in which the amount of the 35S rRNA primary transcript measured in a cell is lower than normal.
Identifier: FYPO:0003397
Synonyms: decreased 35S rRNA precursor level during vegetative growth; decreased 35S rRNA precursor transcript level; decreased 35S rRNA primary transcript level; reduced 35S rRNA precursor level
Parent terms: is a decreased rRNA precursor level

Genes whose perturbation gives this phenotype (1):
- hmo1 (upstream binding transcription factor, RNA polymerase I specific, Hmo1): hmo1delta (deletion, transcript expression level) PMID:24021628
